Gene list: PMC2836122__F2
Species: Homo sapiens
Database: Harmonizome dataset PFOCR Pathway Figure Associations 2024
Description: Cytokine signaling through the JAK/STAT pathway (Pathway Figure Optical Character Recognition, )
Study: PMC2836122
Link: https://pfocr.wikipathways.org/figures/PMC2836122__F2.html
Set type: pathway
Association: protein-pathway associations extracted from figures in published literature
Measurement: association by literature curation

Genes (10):
- IFNAR2 (interferon alpha and beta receptor subunit 2)
- IFNGR1 (interferon gamma receptor 1)
- LIF (LIF interleukin 6 family cytokine)
- SOCS3 (suppressor of cytokine signaling 3)
- SOCS1 (suppressor of cytokine signaling 1)
- IFNGR2 (interferon gamma receptor 2)
- IFNAR1 (interferon alpha and beta receptor subunit 1)
- STAT1 (signal transducer and activator of transcription 1)
- LIFR (LIF receptor subunit alpha)
- STAT3 (signal transducer and activator of transcription 3)
